# cellular glucose homeostasis

Organism: Mus musculus
Source: miEAA, miRPathDB GO Biological process mature

microRNAs (6):
mmu-miR-463-3p, mmu-miR-151-3p, mmu-miR-206-3p, mmu-miR-1a-3p, mmu-miR-378b, mmu-miR-33-5p
